glycine metabolic process
Homo sapiens, Harmonizome dataset GO Biological Process Annotations 2015

The chemical reactions and pathways involving glycine, aminoethanoic acid. (Gene Ontology, GO_0006544)

Link: http://amigo.geneontology.org/amigo/term/GO:0006544
Set type: biological process

Genes (15):
- GCSH (glycine cleavage system protein H)
- DHFR (dihydrofolate reductase)
- GCAT (glycine C-acetyltransferase)
- SHMT2 (serine hydroxymethyltransferase 2)
- DHFR2 (dihydrofolate reductase 2)
- SHMT1 (serine hydroxymethyltransferase 1)
- AMT (aminomethyltransferase)
- AGXT2 (alanine--glyoxylate aminotransferase 2)
- PHGDH (phosphoglycerate dehydrogenase)
- GART (phosphoribosylglycinamide formyltransferase, phosphoribosylglycinamide synthetase, phosphoribosylaminoimidazole synthetase)
- BAAT (bile acid-CoA:amino acid N-acyltransferase)
- AGXT (alanine--glyoxylate aminotransferase)
- GLDC (glycine decarboxylase)
- GLYAT (glycine-N-acyltransferase)
- DMGDH (dimethylglycine dehydrogenase)
